# PMC8851282-mmc2.xlsx-doxo Cdkn2A down-Gene Name

Organism: Homo sapiens
Source: Enrichr library Rummagene signatures
Set type: gene sets mined from supplementary tables of open-access papers
Resource: https://rummagene.com/

Labelled down (123):
CILP BGN TF C1QTNF2 ENPP2 TSPO HOXA10 SBSN ITIH5 HAS1 FHL1 STMN4 CAV1 TSC22D3 NBL1 COL4A5 IGFBP6 PGF TMEFF2 SOCS1 EHD2 FCGRT MFAP5 S100A1 SEMA4C
ANGPTL7 HES1 RSRP1 EMP3 FOS IRF1 CRIP1 AXL DRAP1 COL5A3 TNXA MAFF MAT2B PLXDC2 TNFSF9 PRG4 ADAM33 TNXB CTSZ HSPA1A INMT SERPINE2 PTMS SMOC2 GADD45G
PGRMC1 TACC1 ABLIM1 NR4A1 SOCS3 HDAC7 RAMP1 GSN ARHGDIA IGFBP4 TUBB HTRA3 KLF2 SDC2 CAMK2N1 ZFP36 FBLN2 IRF2BPL LTBP4 NFIC POGLUT3 USP2 RAMP2 TUBA1B ERF
ID3 CALM1 CRIP2 TRIP10 MIDN LRRN4CL PDLIM2 EGR1 BMP2 GSTM5 PMP22 NTRK2 PRDX4 RRAS CCN1 BTG2 TGFBI TECR CADM3 GADD45A MYOC VIM GAS1 LSP1 JUNB
FAP SULF1 VTN TUBA1A IER2 MT-ND4 PI16 MICOS10-NBL1 TRIM47 TOPORS COX20 PPP1R15A ZNF385A TSLP ASPN CTSD GSTM1 ADD3 ZEB1 TPPP3 DBN1 PENK DDAH2

Study: PMC8851282
